microRNA set: HGFAC
Species: Homo sapiens
Database: miEAA, miRTarBase mature

microRNAs (9):
hsa-miR-3185, hsa-miR-335-5p, hsa-miR-3611, hsa-miR-3686, hsa-miR-4273, hsa-miR-4311, hsa-miR-4677-5p, hsa-miR-6739-3p, hsa-miR-7156-5p
